Organism: Drosophila melanogaster
Source: Alliance of Genome Resources curated wild-type expression

Genes expressed here (45):
- ase (asense): (embryonic stage, immunohistochemistry) PMID:8565817; (embryonic stage, RNA in situ) PMID:8565817
- ato (atonal): (embryonic stage 13, immunohistochemistry) PMID:10774724
- ball (ballchen): (embryonic stage 11, RNA in situ) PMID:25190057; (embryonic stage 11, immunohistochemistry) PMID:25190057
- BEAF-32 (Boundary element-associated factor of 32kD): (embryonic stage 11, RNA in situ); (embryonic stage 12, RNA in situ)
- brat (brain tumor): (embryonic stage 15, RNA in situ) PMID:10949924; (embryonic stage 14, RNA in situ) PMID:10949924; 2 more
- cas (castor): (embryonic stage 12, RNA in situ); (embryonic stage 11, RNA in situ)
- CG11164 (uncharacterized protein): (embryonic stage 12, RNA in situ); (embryonic stage 11, RNA in situ)
- CG12708 (uncharacterized protein): (embryonic stage 11, RNA in situ); (embryonic stage 12, RNA in situ)
- CG13912 (uncharacterized protein): (embryonic stage 11, RNA in situ); (embryonic stage 12, RNA in situ)
- CG15141 (uncharacterized protein): (embryonic stage 11, RNA in situ); (embryonic stage 12, RNA in situ)
- chk (chaski): (embryonic stage 12, RNA in situ); (embryonic stage 11, RNA in situ)
- CycA (Cyclin A): (embryonic stage 12, RNA in situ); (embryonic stage 11, RNA in situ)
- CycE (Cyclin E): (embryonic stage 11, RNA in situ); (embryonic stage 12, RNA in situ)
- dan (distal antenna): (embryonic stage 12, RNA in situ); (embryonic stage 11, RNA in situ)
- Delta (delta): (embryonic stage 12, RNA in situ); (embryonic stage 11, RNA in situ)
- esg (escargot): (embryonic stage 10, immunohistochemistry) PMID:11285234
- gkt (glaikit): (embryonic stage 10, RNA in situ) PMID:10940635; (embryonic stage 11, RNA in situ) PMID:10940635
- gsb-n (gooseberry-neuro): (embryonic stage 12, immunohistochemistry) PMID:23886579
- hb (hunchback): (embryonic stage 11, RNA in situ) PMID:22033538; (embryonic stage 11, in situ reporter) PMID:22033538
- Hmu (Hemomucin): (embryonic stage 11, RNA in situ); (embryonic stage 12, RNA in situ)
- Hsp27 (Heat shock protein 27): (embryonic stage 12, RNA in situ); (embryonic stage 11, RNA in situ)
- Ipo9 (Importin 9): (embryonic stage 11, RNA in situ); (embryonic stage 12, RNA in situ)
- klu (klumpfuss): (embryonic stage 12, RNA in situ); (embryonic stage 11, RNA in situ)
- l(1)sc (lethal of scute): (embryonic stage 12, RNA in situ) PMID:3607875; (embryonic stage 11, RNA in situ) PMID:3607875
- mars (mars): (embryonic stage 11, RNA in situ); (embryonic stage 12, RNA in situ)
- Mcm3 (Minichromosome maintenance 3): (embryonic stage 12, RNA in situ); (embryonic stage 11, RNA in situ)
- mir-124 (mir-124 stem loop): (embryonic stage 9, in situ reporter) PMID:22347817; (embryonic stage 10, in situ reporter) PMID:22347817; 4 more
- nerfin-1 (nervous fingers 1): (embryonic stage 11, in situ reporter) PMID:19056518; (embryonic stage 13, in situ reporter) PMID:19056518; 1 more
- NetB (Netrin-B): (embryonic stage 12, RNA in situ); (embryonic stage 11, RNA in situ)
- neur (neuralized): (embryonic stage 12, RNA in situ); (embryonic stage 11, RNA in situ)
- Nhe2 (Na[+]/H[+] hydrogen exchanger 2): (embryonic stage 12, RNA in situ); (embryonic stage 11, RNA in situ)
- numb (numb): (embryonic stage, immunohistochemistry) PMID:8313469
- Oli (Olig family): (embryonic stage 11, RNA in situ); (embryonic stage 11, RNA in situ) PMID:18795949; 1 more
- pdm2 (POU domain protein 2): (embryonic stage 12, RNA in situ) PMID:15345045; (embryonic stage 11, RNA in situ) PMID:15345045; 3 more
- pita (pita): (embryonic stage 12, RNA in situ); (embryonic stage 11, RNA in situ)
- pros (prospero): (embryonic stage 12, RNA in situ); (embryonic stage 11, RNA in situ)
- Ptx1 (Ptx1): (embryonic stage 11, RNA in situ); (embryonic stage 12, RNA in situ)
- scrt (scratch): (embryonic stage 12, RNA in situ) PMID:8582269
- Sf3b2 (Splicing factor 3b subunit 2): (embryonic stage 11, RNA in situ); (embryonic stage 12, RNA in situ)
- Slbp (Stem-loop binding protein): (embryonic stage 11, RNA in situ); (embryonic stage 12, RNA in situ)
- spdo (sanpodo): (embryonic stage 13, immunohistochemistry) PMID:12919675; (embryonic stage 12, immunohistochemistry) PMID:12919675; 3 more
- stau (staufen): (embryonic stage, immunohistochemistry) PMID:9888987
- tap (target of Poxn): (embryonic stage 11, RNA in situ) PMID:8954743
- Traf4 (TNF-receptor-associated factor 4): (embryonic stage 11, RNA in situ); (embryonic stage 12, RNA in situ)
- Wnt4 (Wnt oncogene analog 4): (embryonic stage 12, RNA in situ); (embryonic stage 11, RNA in situ)

Structure: embryonic ganglion mother cell
Any ganglion mother cell of the embryo.
Identifier: FBbt:00001433
Parent terms: is a developing embryonic structure; is a ganglion mother cell; part of presumptive embryonic/larval nervous system
